microRNA set: ABCF1
Species: Homo sapiens
Database: miEAA, NPInter mature

microRNAs (40):
hsa-miR-103a-2-5p hsa-miR-107 hsa-miR-1205 hsa-miR-1286 hsa-miR-15a-3p hsa-miR-15b-3p hsa-miR-16-1-3p hsa-miR-1913 hsa-miR-195-3p hsa-miR-2110 hsa-miR-2116-3p hsa-miR-23b-3p hsa-miR-3065-3p hsa-miR-3197 hsa-miR-320a-3p hsa-miR-320b hsa-miR-320c hsa-miR-320d hsa-miR-324-3p hsa-miR-372-3p hsa-miR-424-3p hsa-miR-4251 hsa-miR-4269 hsa-miR-4271 hsa-miR-4291
hsa-miR-4310 hsa-miR-485-3p hsa-miR-491-3p hsa-miR-497-3p hsa-miR-515-3p hsa-miR-519e-3p hsa-miR-542-3p hsa-miR-548a-3p hsa-miR-548e-3p hsa-miR-548f-3p hsa-miR-551b-3p hsa-miR-558 hsa-miR-593-3p hsa-miR-615-3p hsa-miR-6838-5p
